Organism: Homo sapiens
Source: Harmonizome
Protein domains predicted for gene products based on sequence similarity to known domain signatures

ATF2 (cAMP-dependent transcription factor ATF-2)
C5orf22 (Uncharacterised protein family UPF0489)
CPSF2 (Cleavage and polyadenylation specificity factor subunit 2)
ADRA2C (Alpha 2C adrenoceptor)
ITPRIPL2 (Inositol 1,4,5-trisphosphate receptor-interacting protein-like 2)
HERC2, TECPR1, TECPR2 (Beta-propeller repeat TECPR)
DHFR, DHFR2 (Dihydrofolate reductase)
PGLYRP1, PGLYRP2, PGLYRP3, PGLYRP4 (N-acetylmuramoyl-L-alanine amidase domain)
SPRING1 (Uncharacterised protein family UPF0454)
GUSB (Glycoside hydrolase, family 2, active site)
MTOR (Rapamycin-binding domain)
SLC52A1, SLC52A2, SLC52A3 (Endogenous retrovirus receptor)
RAD52, RDM1 (DNA repair protein Rad52/59/22)
SND1 (RNA-induced silencing complex, nuclease component Tudor-SN)
CCT3 (T-complex protein 1, gamma subunit)
PABPC1, PABPC1L, PABPC3, PABPC4, UBR5 (Polyadenylate-binding protein/Hyperplastic disc protein)
SCD, SCD5 (Fatty acid desaturase, type 1, C-terminal)
HNRNPUL1 (Heterogeneous nuclear ribonucleoprotein U-like protein 1)
RPL29 (Ribosomal protein L29e)
DYNC1I1, DYNC1I2 (Cytoplasmic dynein 1 intermediate chain 1/2)
KCNAB1, KCNAB2, KCNAB3 (Potassium channel, voltage-dependent, beta subunit, KCNAB-related)
VPS16 (Vps16, C-terminal)
ABLIM1 (Actin-binding LIM protein 1)
PTEN (Bifunctional phosphatidylinositol trisphosphate phosphatase/dual specificity phosphatase PTEN)
KCNB2 (Potassium channel, voltage dependent, Kv2.2)
G6PD, H6PD (Glucose-6-phosphate dehydrogenase, C-terminal)
MMP16 (Matrix metalloproteinase-16)
THOC5 (THO complex, subunit 5)
IMMT (Mitochondrial inner membrane protein Mitofilin)
CD247, FCER1G (T-cell surface glycoprotein CD3 zeta/eta subunit/High affinity IgE receptor gamma subunit)

Collection: InterPro Predicted Protein Domain Annotations
